Organism: Homo sapiens
Source: Harmonizome dataset CTD Gene-Chemical Interactions
Set type: chemical
Association: gene-chemical associations by manual literature curation
Measurement: association by literature curation

Genes (12):
- CXCL8 (C-X-C motif chemokine ligand 8)
- NFE2L2 (NFE2 like bZIP transcription factor 2)
- ADRA1D (adrenoceptor alpha 1D)
- MAPK3 (mitogen-activated protein kinase 3)
- HTR7 (5-hydroxytryptamine receptor 7)
- ADRA1B (adrenoceptor alpha 1B)
- HTR2A (5-hydroxytryptamine receptor 2A)
- SLC6A4 (solute carrier family 6 member 4)
- ADRA1A (adrenoceptor alpha 1A)
- PPP1R1B (protein phosphatase 1 regulatory inhibitor subunit 1B)
- DDC (dopa decarboxylase)
- MAPK1 (mitogen-activated protein kinase 1)

Set: Ketanserin
Link: http://ctdbase.org/detail.go?type=chem&acc=D007650
